# endopeptidase activity

Organism: Mus musculus
Source: miEAA, miRPathDB GO Molecular function mature

microRNAs (7):
mmu-miR-1905, mmu-miR-1948-3p, mmu-miR-34b-3p, mmu-miR-484, mmu-miR-490-3p, mmu-miR-501-5p, mmu-miR-654-5p
